# Helicase superfamily 1/2, ATP-binding domain

Organism: Saccharomyces cerevisiae
Source: YeastEnrichr library InterPro Domains 2019
Set type: genes whose proteins contain a domain or belong to a family

Genes (68):
- BRR2 (ATP-dependent RNA helicase BRR2)
- PRP2 (DEAH-box RNA-dependent ATPase PRP2)
- TIF2 (translation initiation factor eIF4A)
- YRF1-1 (Y' element ATP-dependent helicase protein 1 copy 1)
- SKI2 (SKI complex RNA helicase subunit SKI2)
- SUB2 (ATP-dependent RNA helicase SUB2)
- SPB4 (ATP-dependent RNA helicase SPB4)
- RAD26 (DNA-dependent ATPase RAD26)
- RRP3 (RNA-dependent ATPase RRP3)
- YRF1-6 (Y' element ATP-dependent helicase protein 1 copy 6)
- HFM1 (DNA helicase)
- YRF1-4 (Y' element ATP-dependent helicase protein 1 copy 4)
- DRS1 (putative ATP-dependent RNA helicase)
- SSL2 (TFIIH/NER complex ATPase/helicase subunit SSL2)
- FUN30 (DNA-dependent ATPase FUN30)
- YRF1-8 (Y' element ATP-dependent helicase protein 1 copy 8)
- RAD5 (DNA helicase RAD5)
- PRP22 (DEAH-box ATP-dependent RNA helicase PRP22)
- HCA4 (RNA-dependent ATPase HCA4)
- RAD16 (DNA repair protein RAD16)
- HAS1 (ATP-dependent RNA helicase HAS1)
- CHD1 (chromatin-remodeling ATPase CHD1)
- IRC20 (E3 ubiquitin-protein ligase IRC20)
- SNF2 (SWI/SNF catalytic subunit SNF2)
- HRQ1 (ATP-dependent 3'-5' DNA helicase)
- MRH4 (ATP-dependent RNA helicase)
- IRC3 (double-stranded DNA-dependent ATPase)
- ULS1 (translocase ULS1)
- DBP7 (putative ATP-dependent RNA helicase)
- DBP2 (DEAD-box ATP-dependent RNA helicase DBP2)
- MOT1 (DNA-binding ATPase)
- DBP1 (putative DEAD-box ATP-dependent RNA helicase DBP1)
- MPH1 (3'-5' DNA helicase)
- RAD54 (DNA-dependent ATPase RAD54)
- RDH54 (DNA-dependent ATPase RDH54)
- STH1 (RSC chromatin remodeling complex ATPase subunit STH1)
- IRC5 (putative ATPase)
- SLH1 (RNA helicase)
- YRF1-3 (Y' element ATP-dependent helicase protein 1 copy 3)
- YRF1-7 (Y' element ATP-dependent helicase protein 1 copy 7)
- DBP8 (ATP-dependent RNA helicase DBP8)
- DBP9 (ATP-dependent DNA/RNA helicase)
- DED1 (DEAD-box ATP-dependent RNA helicase DED1)
- SUV3 (ATP-dependent RNA helicase SUV3)
- FAL1 (ATP-dependent RNA helicase FAL1)
- MAK5 (ATP-dependent RNA helicase)
- DBP6 (putative ATP-dependent RNA helicase DBP6)
- DBP10 (ATP-dependent RNA helicase DBP10)
- ISW2 (DNA translocase)
- ECM16 (ATP-dependent RNA helicase ECM16)
- DBP5 (ATP-dependent RNA helicase DBP5)
- INO80 (chromatin-remodeling ATPase INO80)
- DHR2 (RNA helicase)
- YRF1-5 (Y' element ATP-dependent helicase protein 1 copy 5)
- PRP5 (DEAD-box RNA helicase PRP5)
- SWR1 (chromatin-remodeling protein SWR1)
- PRP43 (DEAH-box ATP-dependent RNA helicase PRP43)
- PRP16 (DEAH-box RNA helicase PRP16)
- MSS116 (ATP-dependent RNA helicase)
- DBP3 (RNA-dependent ATPase DBP3)
- ROK1 (RNA-dependent ATPase ROK1)
- DHH1 (DExD/H-box ATP-dependent RNA helicase DHH1)
- SGS1 (ATP-dependent DNA helicase SGS1)
- TIF1 (translation initiation factor eIF4A)
- PRP28 (mRNA splicing protein PRP28)
- YRF1-2 (Y' element ATP-dependent helicase protein 1 copy 2)
- ISW1 (chromatin-remodeling ATPase ISW1)
- MTR4 (ATP-dependent RNA helicase MTR4)
